negative regulation of cardioblast cell fate specification
Drosophila melanogaster, Gene Ontology annotations

Any process that restricts, stops or prevents a cell from specifying into a cardioblast. A cardioblast is a cardiac precursor cell. It is a cell that has been committed to a cardiac fate, but will undergo more cell division rather than terminally differentiating.

Identifier: GO:0009997
Synonyms: down regulation of cardioblast cell fate specification; down-regulation of cardioblast cell fate specification; downregulation of cardioblast cell fate specification; suppression of cardioblast cell fate
Parent terms: is a regulation of cardioblast cell fate specification; is a negative regulation of cardioblast differentiation; is a negative regulation of cardiac cell fate specification
Regulates: negatively regulates cardioblast cell fate specification
Aspect: biological process
Evidence codes: IMP mutant phenotype

Genes annotated directly (4):
- pnt (pointed): involved in, IMP PMID:12756183
- eve (even skipped): involved in, IMP PMID:11861486
- lqf (liquid facets): involved in, IMP PMID:15539484
- Abd-B (Abdominal B): involved in, IMP PMID:12435360
